Organism: Mus musculus
Source: miEAA, miRWalk GO mature

microRNAs (18):
- mmu-miR-122-5p
- mmu-miR-124-3p
- mmu-miR-17-5p
- mmu-miR-19b-3p
- mmu-miR-24-3p
- mmu-miR-26a-5p
- mmu-miR-290a-3p
- mmu-miR-291a-3p
- mmu-miR-292a-3p
- mmu-miR-293-3p
- mmu-miR-294-3p
- mmu-miR-295-3p
- mmu-miR-301b-3p
- mmu-miR-30e-5p
- mmu-miR-324-3p
- mmu-miR-34b-5p
- mmu-miR-758-3p
- mmu-miR-7b-5p

microRNA set: GO0050750 low density lipoprotein particle receptor binding
